Organism: Homo sapiens
Source: miEAA, NPInter mature

microRNAs (4):
hsa-miR-139-3p, hsa-miR-145-3p, hsa-miR-5195-3p, hsa-miR-9-5p

microRNA set: RP11-118B22.1
